Organism: Mus musculus
Source: Alliance of Genome Resources disease annotations
Evidence codes: IEA electronic annotation; TAS traceable author statement

Associated genes (17):
- Amh (anti-Mullerian hormone): marker via orthology, IEA based on AMH (Hsa)
- Ccnd2 (cyclin D2): marker via orthology, IEA based on CCND2 (Hsa)
- Cdkn2a (cyclin dependent kinase inhibitor 2A): marker via orthology, IEA based on CDKN2A (Hsa)
- Cdkn2b (cyclin dependent kinase inhibitor 2B): marker via orthology, IEA based on CDKN2A (Hsa), CDKN2B (Hsa)
- Ctnnb1 (catenin beta 1): implicated, TAS (Ctnnb1<tm1Mmt>) PMID:21860425
- Fancf (Fanconi anemia, complementation group F): implicated via orthology, IEA based on FANCF (Hsa)
- Fhit (fragile histidine triad gene): implicated via orthology, IEA based on FHIT (Hsa)
- Foxl2 (forkhead box L2): implicated, TAS (Foxl2<tm1.1Rthi>) PMID:40221170
- Fshr (follicle stimulating hormone receptor): marker via orthology, IEA based on FSHR (Hsa)
- Kit (Kit proto-oncogene receptor tyrosine kinase): marker via orthology, IEA based on KIT (Hsa)
- Lhcgr (luteinizing hormone/choriogonadotropin receptor): marker via orthology, IEA based on LHCGR (Hsa)
- Mgmt (O-6-methylguanine-DNA methyltransferase): implicated via orthology, IEA based on MGMT (Hsa)
- Prkar2b (protein kinase, cAMP dependent regulatory, type II beta): marker via orthology, IEA based on PRKAR2B (Hsa)
- Ptgs2 (prostaglandin-endoperoxide synthase 2): marker via orthology, IEA based on PTGS2 (Hsa)
- Sgk1 (serum/glucocorticoid regulated kinase 1): marker via orthology, IEA based on SGK1 (Hsa)
- St14 (suppression of tumorigenicity 14 (colon carcinoma)): marker via orthology, IEA based on ST14 (Hsa)
- Vegfa (vascular endothelial growth factor A): implicated via orthology, IEA based on VEGFA (Hsa)

Disease: granulosa cell tumor
A sex cord-gonadal stromal tumor that has material basis in granulosa cells and arises from the sex cord stroma.
Identifier: DOID:2999
Synonyms: cancer of granulosa cells; Granulosa Cell Cancer; Granulosa Cell Cancers; granulosa cell neoplasm; Granulosa Cells Cancer; Granulosa Cells Cancers
Parent terms: is a sex cord-gonadal stromal tumor; is a ovarian cancer
